Organism: Homo sapiens
Source: Harmonizome dataset HuGE Navigator Gene-Phenotype Associations
Set type: phenotype
Association: gene-phenotype associations by automated GWAS curation
Measurement: genetic association by text-mining

Genes (11):
HTR1A, ESR1, TPH1, MAOA, TAS2R38, SLC6A4, COMT, SRD5A1, TFAP2B, ESR2, GABRA4

Gene set: Premenstrual Syndrome
